Organism: Schizosaccharomyces pombe
Source: PomBase single-locus phenotype annotations

Genes whose perturbation gives this phenotype (1):
- pfh1 (DNA repair and recombination protein): pfh1-R23 (nucleotide_mutation, Other) PMID:25417108

Phenotype: increased rDNA antisense siRNA level
A cell phenotype observed in the vegetative growth phase of the life cycle in which the amount of siRNA derived from antisense transcription of ribosomal DNA measured in a cell is greater than normal.
Identifier: FYPO:0004815
Synonyms: increased antisense small RNA at rDNA; increased antisense transcription-derived small RNA level at rDNA; increased rDNA antisense small RNA level during vegetative growth
Parent terms: is a increased antisense RNA level
